A011
Homo sapiens, Probes & Drugs

Targets (6):
- ATM (ATM serine/threonine kinase): inhibitor; biochemical pActivity 9.0
- MTOR (mechanistic target of rapamycin kinase): biochemical pActivity 6.67
- PIK3CB (phosphatidylinositol-4,5-bisphosphate 3-kinase catalytic subunit beta): biochemical pActivity 5.73
- PIK3CD (phosphatidylinositol-4,5-bisphosphate 3-kinase catalytic subunit delta): biochemical pActivity 5.99
- PIK3R1 (phosphoinositide-3-kinase regulatory subunit 1): biochemical pActivity 5.73
- PRKDC (protein kinase, DNA-activated, catalytic subunit): biochemical pActivity 6.91
